Organism: Homo sapiens
Source: Probes & Drugs

Targets (4):
- FBXO3 (F-box protein 3): biochemical pActivity 4.7
- FFP: biochemical pActivity 4.25
- JAK2 (Janus kinase 2): cellular pActivity 5.16
- THRB (thyroid hormone receptor beta): biochemical pActivity 4.6

Compound: PD069649
